Enuresis
Homo sapiens, Enrichr library DisGeNET

Set type: genes associated with a disease
Resource: https://www.disgenet.org

Genes (9):
HPSE2, ELN, DLG3, MLXIPL, NPHP3, LRIG2, KCNJ10, FAM20A, AVPR2
